PLA2G10 (Homo sapiens): relations recorded in curated interaction databases

PLA2G10 interacts with ADAMTS1 (IntAct/BioGRID) [PMID 28514442]; ADAMTS2 (BioGRID) [PMID 33961781]; AGXT (IntAct/BioGRID) [PMID 32296183]; AQP1 (IntAct/BioGRID) [PMID 32296183]; ARID5A (IntAct/BioGRID) [PMID 32296183]; ATE1 (IntAct/BioGRID) [PMID 28514442, 33961781]; ATXN1 (IntAct/BioGRID) [PMID 32296183]; AURKA (IntAct/BioGRID) [PMID 28514442, 33961781]; BAG3 (IntAct/BioGRID) [PMID 32296183]; BEX2 (IntAct/BioGRID) [PMID 32296183]; C1orf94 (IntAct/BioGRID) [PMID 32296183]; CATSPER1 (IntAct/BioGRID) [PMID 32296183]; CCDC120 (IntAct/BioGRID) [PMID 32296183]; CDK5RAP1 (IntAct/BioGRID) [PMID 28514442, 33961781]; CHEK1 (IntAct/BioGRID) [PMID 28514442, 33961781]; COL6A1 (IntAct/BioGRID) [PMID 28514442, 33961781]; COL6A2 (IntAct/BioGRID) [PMID 28514442]; CREB5 (IntAct/BioGRID) [PMID 32296183]; CTU1 (IntAct/BioGRID) [PMID 28514442, 33961781]; CYSRT1 (IntAct/BioGRID) [PMID 32296183]; DSTYK (IntAct/BioGRID) [PMID 28514442]; DYNC2I1 (IntAct/BioGRID) [PMID 28514442, 33961781]; EGFL7 (IntAct/BioGRID) [PMID 28514442, 33961781]; EOGT (IntAct/BioGRID) [PMID 28514442, 33961781]; ERO1B (IntAct/BioGRID) [PMID 28514442].
PLA2G10 interacts with FAM222B (IntAct/BioGRID) [PMID 32296183]; FBLN1 (IntAct/BioGRID) [PMID 28514442, 33961781]; FIGNL1 (IntAct/BioGRID) [PMID 28514442]; FOXH1 (IntAct/BioGRID) [PMID 32296183]; G6PD (IntAct/BioGRID) [PMID 28514442]; GALNT18 (BioGRID) [PMID 33961781]; GATA5 (IntAct/BioGRID) [PMID 32296183]; GFER (IntAct/BioGRID) [PMID 28514442, 33961781]; GNB2 (IntAct/BioGRID) [PMID 28514442]; GNE (IntAct/BioGRID) [PMID 32296183]; GPT2 (IntAct/BioGRID) [PMID 28514442, 33961781]; GRN (IntAct/BioGRID) [PMID 28514442, 33961781]; GSTCD (IntAct/BioGRID) [PMID 28514442, 33961781]; HEATR6 (BioGRID) [PMID 33961781]; HGS (IntAct/BioGRID) [PMID 32296183]; HOXC8 (IntAct/BioGRID) [PMID 32296183]; HR (IntAct/BioGRID) [PMID 32296183]; HSF4 (IntAct/BioGRID) [PMID 32296183]; INCA1 (IntAct/BioGRID) [PMID 32296183]; KPRP (IntAct/BioGRID) [PMID 32296183]; KRTAP11-1 (IntAct/BioGRID) [PMID 32296183]; KRTAP26-1 (IntAct/BioGRID) [PMID 32296183]; LAMB2 (IntAct/BioGRID) [PMID 28514442]; LCE1A (IntAct/BioGRID) [PMID 32296183]; LCE1C (IntAct/BioGRID) [PMID 32296183].
PLA2G10 interacts with LCE2A (IntAct/BioGRID) [PMID 32296183]; LCE2B (IntAct/BioGRID) [PMID 32296183]; LCE2D (IntAct/BioGRID) [PMID 32296183]; LMF2 (IntAct/BioGRID) [PMID 28514442, 33961781]; LONRF2 (IntAct/BioGRID) [PMID 28514442, 33961781]; LRP11 (IntAct/BioGRID) [PMID 28514442, 33961781]; MAL (IntAct/BioGRID) [PMID 32296183]; MAPKBP1 (IntAct/BioGRID) [PMID 32296183]; METTL17 (IntAct/BioGRID) [PMID 28514442, 33961781]; MGAT5B (BioGRID) [PMID 32296183]; MTNAP1 (IntAct/BioGRID) [PMID 28514442]; MYO10 (IntAct/HPRD) [PMID 16169070]; NCOA1 (IntAct/BioGRID) [PMID 28514442, 33961781]; NEU3 (IntAct/BioGRID) [PMID 28514442, 33961781]; NOXA1 (IntAct/BioGRID) [PMID 32296183]; NTAQ1 (IntAct/BioGRID) [PMID 28514442, 32296183, 33961781]; OAF (IntAct/BioGRID) [PMID 28514442, 33961781]; OTX1 (IntAct/BioGRID) [PMID 32296183]; PCSK5 (IntAct/BioGRID) [PMID 28514442, 33961781]; PITX1 (IntAct/BioGRID) [PMID 32296183]; PLA2R1 (HPRD) [PMID 11019817]; PLAT (IntAct/BioGRID) [PMID 28514442, 33961781]; POU4F3 (IntAct/BioGRID) [PMID 32296183]; PRKD2 (IntAct/BioGRID) [PMID 28514442, 33961781]; ROR2 (IntAct/BioGRID) [PMID 32296183].
PLA2G10 interacts with RPS27A (BioGRID) [PMID 28514442, 33961781]; SAXO4 (IntAct/BioGRID) [PMID 32296183]; SEH1L (IntAct/BioGRID) [PMID 28514442]; SNRPC (IntAct/BioGRID) [PMID 32296183]; SPAG8 (IntAct/BioGRID) [PMID 32296183]; SPIDR (IntAct/BioGRID) [PMID 28514442, 33961781]; SPRED1 (IntAct) [PMID 32814053]; STK16 (IntAct/BioGRID) [PMID 32296183]; SWSAP1 (IntAct/BioGRID) [PMID 28514442, 33961781]; TARBP1 (IntAct/BioGRID) [PMID 28514442, 33961781]; TBX6 (IntAct/BioGRID) [PMID 32296183]; TDP2 (IntAct/BioGRID) [PMID 28514442, 33961781]; TFG (IntAct/BioGRID) [PMID 32296183]; TGFB1 (IntAct/BioGRID) [PMID 28514442, 33961781]; TK1 (IntAct/BioGRID) [PMID 28514442]; TLX3 (IntAct/BioGRID) [PMID 32296183]; TRMT44 (IntAct/BioGRID) [PMID 28514442, 33961781]; TUBA4A (IntAct/BioGRID) [PMID 28514442]; TUBB1 (IntAct/BioGRID) [PMID 28514442, 33961781]; TUBB3 (IntAct/BioGRID) [PMID 28514442]; UBA52 (IntAct/BioGRID) [PMID 28514442, 33961781]; UBB (BioGRID) [PMID 28514442, 33961781]; UBC (BioGRID) [PMID 28514442, 33961781]; USP22 (BioGRID) [PMID 33961781]; USP30 (IntAct/BioGRID) [PMID 28514442, 33961781].
PLA2G10 interacts with UTP6 (IntAct/BioGRID) [PMID 28514442]; VGLL3 (IntAct/BioGRID) [PMID 32296183]; VPS37C (IntAct/BioGRID) [PMID 32296183]; WNT11 (IntAct/BioGRID) [PMID 28514442, 33961781]; WNT5A (IntAct/BioGRID) [PMID 28514442, 33961781]; ZC3H10 (IntAct/BioGRID) [PMID 32296183]; ZNF507 (IntAct/BioGRID) [PMID 28514442]; ZSWIM7 (IntAct/BioGRID) [PMID 28514442, 33961781].